# peptidyl-threonine phosphorylation

Organism: Homo sapiens
Source: miEAA, miRPathDB GO Biological process mature

microRNAs (47):
- hsa-let-7f-2-3p
- hsa-miR-1-3p
- hsa-miR-101-3p
- hsa-miR-106a-5p
- hsa-miR-1246
- hsa-miR-125a-5p
- hsa-miR-126-3p
- hsa-miR-130a-3p
- hsa-miR-148a-3p
- hsa-miR-153-3p
- hsa-miR-15b-5p
- hsa-miR-181a-5p
- hsa-miR-181b-5p
- hsa-miR-181c-5p
- hsa-miR-184
- hsa-miR-185-5p
- hsa-miR-186-5p
- hsa-miR-195-5p
- hsa-miR-196b-5p
- hsa-miR-199a-5p
- hsa-miR-19a-3p
- hsa-miR-19b-3p
- hsa-miR-200b-3p
- hsa-miR-200c-3p
- hsa-miR-21-5p
- hsa-miR-22-3p
- hsa-miR-224-5p
- hsa-miR-26a-5p
- hsa-miR-26b-5p
- hsa-miR-27a-3p
- hsa-miR-376c-3p
- hsa-miR-378a-3p
- hsa-miR-378b
- hsa-miR-378c
- hsa-miR-378d
- hsa-miR-378e
- hsa-miR-378f
- hsa-miR-378h
- hsa-miR-378i
- hsa-miR-422a
- hsa-miR-429
- hsa-miR-448
- hsa-miR-451a
- hsa-miR-494-3p
- hsa-miR-497-5p
- hsa-miR-625-3p
- hsa-miR-744-5p
